# glutamate decarboxylase activity

Organism: Canis lupus familiaris
Source: Gene Ontology annotations
Aspect: molecular function
Evidence codes: IBA biological aspect of ancestor; IEA electronic annotation; ISS sequence or structural similarity

Catalysis of the reaction: L-glutamate = 4-aminobutanoate + CO2.

Genes annotated directly (3):
- GAD2 (glutamate decarboxylase 2): enables, IEA; IBA
- LOC483960 (glutamate decarboxylase 1-like): enables, IBA; IEA
- GAD1 (glutamate decarboxylase 1): enables, IEA; ISS

Identifier: GO:0004351
Parent terms: is a carboxy-lyase activity
